# resistance to chemicals: increased (phleomycin)

Organism: Saccharomyces cerevisiae S288C
Source: Saccharomyces Genome Database phenotype annotations

Genes whose perturbation gives this phenotype (13):
- ACS2 (acetate--CoA ligase ACS2): null, classical genetics PMID:7649171
- DNL4 (DNA ligase (ATP) DNL4): null, classical genetics PMID:21149442
- LIF1 (Lif1p): null, classical genetics PMID:21149442
- MCM21 (Mcm21p): null, heterozygous diploid PMID:18245329
- MET7 (tetrahydrofolate synthase): null, heterozygous diploid, growth in liquid medium PMID:23531409
- NEJ1 (Nej1p): null, classical genetics PMID:21149442
- NGR1 (Ngr1p): null, heterozygous diploid PMID:18245329
- SAM1 (methionine adenosyltransferase SAM1): null, heterozygous diploid PMID:18245329
- SPE1 (ornithine decarboxylase SPE1): null, heterozygous diploid PMID:18245329
- TMA17 (Tma17p): null, heterozygous diploid PMID:18245329
- YAL066W: null, heterozygous diploid PMID:18245329
- YKU70 (ATP-dependent DNA helicase YKU70): null, classical genetics PMID:21149442
- YKU80 (ATP-dependent DNA helicase YKU80): null, classical genetics PMID:21149442

Parent terms: is a resistance to chemicals: increased
